GO term: regulation of establishment of blood-brain barrier
Species: Bos taurus
Database: Gene Ontology annotations
Description: Any process that modulates the rate, frequency or extent of the establishment of the blood-brain barrier, a selectively permeable structural and functional barrier that exists between the capillaries and the brain.
Identifier: GO:0090210
Synonyms: regulation of establishment of BBB
Parent terms: is a regulation of cell development
Regulates: regulates establishment of blood-brain barrier
Aspect: biological process
Evidence codes: IEA electronic annotation

Genes annotated directly (1):
- RECK (reversion inducing cysteine rich protein with kazal motifs): involved in, IEA
